Organism: Homo sapiens
Source: DSigDB
Evidence: text mining of abstracts

Genes named with it (3):
- HIF1A (hypoxia inducible factor 1 subunit alpha): PMID 23898065, 21907161, 21999945, 21474104, 21474104, 23398900
- SETD2 (SET domain containing 2, histone lysine methyltransferase): PMID 22128293, 21907161, 22874467, 23398900, 21793044, 22972036
- VEGFA (vascular endothelial growth factor A): PMID 22128293, 23398900, 21793044, 21985601, 20427666

Compound: Quinomycin A
